Organism: Saccharomyces cerevisiae S288C
Source: Gene Ontology annotations
Aspect: biological process
Evidence codes: IBA biological aspect of ancestor; IEA electronic annotation; IGI genetic interaction; IMP mutant phenotype

Genes annotated directly (5):
- PRS1 (ribose phosphate diphosphokinase subunit PRS1): involved in, IMP PMID:10212224; IGI with PRS3 PMID:15280369; IBA; IEA
- PRS4 (ribose phosphate diphosphokinase subunit PRS4): involved in, IMP PMID:10212224; IGI with PRS1 PMID:15280369; IGI with PRS5 PMID:15280369; IBA; 1 more
- PRS2 (ribose phosphate diphosphokinase subunit PRS2): involved in, IMP PMID:10212224; IGI with PRS1 PMID:15280369; IGI with PRS5 PMID:15280369; IBA; 1 more
- PRS5 (ribose phosphate diphosphokinase subunit PRS5): involved in, IMP PMID:10212224; IGI with PRS4 PMID:15280369; IGI with PRS2 PMID:15280369; IBA; 1 more
- PRS3 (ribose phosphate diphosphokinase subunit PRS3): involved in, IMP PMID:10212224; IGI with PRS1 PMID:15280369; IBA; IEA

GO term: 5-phosphoribose 1-diphosphate biosynthetic process
The chemical reactions and pathways resulting in the formation of 5-phosphoribose 1-diphosphate, also known as 5-phosphoribosyl-1-pyrophosphate.
Identifier: GO:0006015
Synonyms: 5-phosphoribose 1-diphosphate anabolism; 5-phosphoribose 1-diphosphate biosynthesis; 5-phosphoribose 1-diphosphate formation; 5-phosphoribose 1-diphosphate synthesis; 5-phosphoribosyl-1-pyrophosphate biosynthesis; 5-phosphoribosyl-1-pyrophosphate biosynthetic process
Parent terms: is a ribose phosphate biosynthetic process; is a 5-phosphoribose 1-diphosphate metabolic process
